Lactiplantibacillus plantarum: curated Gene Ontology annotations
Source: UniProt-GOA
Evidence codes: EXP inferred from experiment; IDA direct assay; IMP mutant phenotype

defense response to Gram-negative bacterium (biological process, GO:0050829)
- C0HLT6 (Bacteriocin IB45): involved in, IDA

defense response to Gram-positive bacterium (biological process, GO:0050830)
- bactA1 (Bacteriocin plantaricin ASM1): involved in, IDA PMID:19939484
- C0HLT6: involved in, IDA
- gccF (Bacteriocin glycocin F): involved in, IDA PMID:21251913

defense response to fungus (biological process, GO:0050832)
- C0HLT6: involved in, IDA

cytoplasm (cellular component, GO:0005737)
- cla-hy (Linoleate hydratase): located in, EXP PMID:22093837
- cla-dc (CLA biosynthesis isomerase): located in, EXP PMID:22093837
- cla-dh (CLA biosynthesis dehydrogenase/reductase): located in, EXP PMID:22093837

extracellular region (cellular component, GO:0005576)
- bactA1: located in, IDA PMID:19939484
- gccF: located in, IDA PMID:21251913

plasma membrane (cellular component, GO:0005886)
- cla-hy: located in, EXP PMID:22093837

catalase activity (molecular function, GO:0004096)
- P60355 (Manganese catalase): enables, EXP PMID:12631270

glutathione peroxidase activity (molecular function, GO:0004602)
- C0HLL8 (Glutathione peroxidase): enables, IDA PMID:32181246

glutathione transferase activity (molecular function, GO:0004364)
- C0HLL7 (Glutathione S-transferase): enables, IDA PMID:32181246

pyruvate oxidase activity (molecular function, GO:0047112)
- poxB (Pyruvate oxidase): enables, IMP PMID:15175288
